P02778 Sulfate assimilation
Homo sapiens, miEAA, miRWalk Pathways mature

microRNAs (4):
hsa-miR-100-5p, hsa-miR-18a-5p, hsa-let-7b-5p, hsa-miR-124-3p
